GO term: mitochondrion (part 2 of 2)
Species: Bos taurus
Database: Gene Ontology annotations
Description: A semiautonomous, self replicating organelle that occurs in varying numbers, shapes, and sizes in the cytoplasm of virtually all eukaryotic cells. It is notably the site of tissue respiration.
Identifier: GO:0005739
Synonyms: mitochondria
Parent terms: is a intracellular membrane-bounded organelle; part of cytoplasm
Child terms with annotated genes: mitochondrial envelope (750); mitochondrial matrix (336); mitochondrial protein-containing complex (175)
Aspect: cellular component
Evidence codes: EXP inferred from experiment; IBA biological aspect of ancestor; IC inferred by curator; IDA direct assay; IEA electronic annotation; ISS sequence or structural similarity; RCA reviewed computational analysis; TAS traceable author statement

Genes annotated directly: is active in, IBA | located in, ISS; IEA, continued:
- RIDA (reactive intermediate imine deaminase A homolog)
- MRPL58 (mitochondrial ribosomal protein L58)
- FAHD1 (fumarylacetoacetate hydrolase domain containing 1)
- HSPE1 (heat shock protein family E (Hsp10) member 1)
- RSAD2 (radical S-adenosyl methionine domain containing 2)
- TMEM186 (transmembrane protein 186)
- FDX2 (ferredoxin 2)
- SIRT5 (sirtuin 5)
- METTL9 (methyltransferase 9, His-X-His N1(pi)-histidine)
- SLC25A19 (solute carrier family 25 member 19)
- NDUFAF2 (NADH:ubiquinone oxidoreductase complex assembly factor 2)
- ADHFE1 (alcohol dehydrogenase iron containing 1)
- GADD45GIP1 (GADD45G interacting protein 1)
- ACP6 (acid phosphatase 6, lysophosphatidic)
- HSDL1 (hydroxysteroid dehydrogenase like 1)
- BCAT2 (branched chain amino acid transaminase 2)
- ACOT9 (acyl-CoA thioesterase 9)
- COX14 (cytochrome c oxidase assembly factor COX14)
- HSPA9 (heat shock protein family A (Hsp70) member 9)
- IDH3A (isocitrate dehydrogenase (NAD(+)) 3 catalytic subunit alpha)
- PARK7 (Parkinsonism associated deglycase)
- TXN2 (thioredoxin 2)
- PRDX5 (peroxiredoxin 5)
- ACAA2 (acetyl-CoA acyltransferase 2)
- THEM4 (thioesterase superfamily member 4)
- BOLA1 (bolA family member 1)
- DHFR (dihydrofolate reductase)
- REXO2 (RNA exonuclease 2)
- PHB1 (prohibitin 1)
- IDH2 (isocitrate dehydrogenase (NADP(+)) 2)
- TYMS (thymidylate synthetase)
- CYC1 (cytochrome c1)
- CMC1 (C-X9-C motif containing 1)

Genes annotated directly: is active in, IBA | located in, IEA (127):
- A0A3Q1LVA3
- A0A3Q1M7N8
- A0A3Q1NNL4
- AADAT (aminoadipate aminotransferase)
- ABCB8 (ATP binding cassette subfamily B member 8)
- ACADM (acyl-CoA dehydrogenase medium chain)
- ACOD1 (aconitate decarboxylase 1)
- ADO (2-aminoethanethiol dioxygenase)
- ADPRS (ADP-ribosylserine hydrolase)
- AKAP1 (A-kinase anchoring protein 1)
- ARMCX3 (armadillo repeat containing X-linked 3)
- ATAD3A (ATPase family, AAA domain containing 3A)
- BBC3 (BCL2 binding component 3)
- BCO2 (beta-carotene oxygenase 2)
- C2H2orf69 (chromosome 2 C2orf69 homolog)
- CA5B (carbonic anhydrase 5B)
- CASP8AP2 (caspase 8 associated protein 2)
- CKMT1A (creatine kinase, mitochondrial 1A)
- CMPK2 (cytidine/uridine monophosphate kinase 2)
- COA5 (cytochrome c oxidase assembly factor 5)
- COX6B2 (cytochrome c oxidase subunit 6B2)
- COXFA4L2 (cytochrome c oxidase hypoxia associated subunit FA4L2)
- CPT2 (carnitine palmitoyltransferase 2)
- CSKMT (citrate synthase lysine methyltransferase)
- CYP1B1 (cytochrome P450 family 1 subfamily B member 1)
- D2HGDH (D-2-hydroxyglutarate dehydrogenase)
- DELE1 (DAP3 binding cell death enhancer 1)
- DLD (dihydrolipoamide dehydrogenase)
- E1BAV7
- E1BDC8
- EARS2 (glutamyl-tRNA synthetase 2, mitochondrial)
- ECHDC2 (enoyl-CoA hydratase domain containing 2)
- ECI1 (enoyl-CoA delta isomerase 1)
- ELAC2 (elaC ribonuclease Z 2)
- ETFA (electron transfer flavoprotein subunit alpha)
- ETFB (electron transfer flavoprotein subunit beta)
- ETHE1 (ETHE1 persulfide dioxygenase)
- FLVCR1 (FLVCR choline and heme transporter 1)
- G3MXH9
- GATC (glutamyl-tRNA amidotransferase subunit C)
- GLDC (glycine decarboxylase)
- GLRX2 (glutaredoxin 2)
- GLS2 (glutaminase 2)
- GPAM (glycerol-3-phosphate acyltransferase, mitochondrial)
- GPD2 (glycerol-3-phosphate dehydrogenase 2)
- GSR (glutathione-disulfide reductase)
- GTPBP3 (GTP binding protein 3, mitochondrial)
- HAP1 (huntingtin associated protein 1)
- HAX1 (HCLS1 associated protein X-1)
- HCCS (holocytochrome c synthase)
- HEATR1 (HEAT repeat containing 1)
- HIBADH (3-hydroxyisobutyrate dehydrogenase)
- HMGCL (3-hydroxy-3-methylglutaryl-CoA lyase)
- HSCB (HscB mitochondrial iron-sulfur cluster cochaperone)
- HTRA2 (HtrA serine peptidase 2)
- IARS2 (isoleucyl-tRNA synthetase 2, mitochondrial)
- IDH1 (isocitrate dehydrogenase (NADP(+)) 1)
- IDH3B (isocitrate dehydrogenase (NAD(+)) 3 non-catalytic subunit beta)
- L2HGDH (L-2-hydroxyglutarate dehydrogenase)
- LARS2 (leucyl-tRNA synthetase 2, mitochondrial)
- LETM1 (leucine zipper and EF-hand containing transmembrane protein 1)
- LETM2 (leucine zipper and EF-hand containing transmembrane protein 2)
- LIAS (lipoic acid synthetase)
- LIPT2 (lipoyl(octanoyl) transferase 2)
- LOC518623 (glycine-N-acyltransferase-like)
- LOC530689 (solute carrier family 25 (mitochondrial carrier; phosphate carrier), member 24-like)
- LOC614208 (glycine cleavage system H protein, mitochondrial-like)
- LOC615258 (solute carrier family 25 (mitochondrial carrier; phosphate carrier), member 24-like)
- MAIP1 (matrix AAA peptidase interacting protein 1)
- MARS2 (methionyl-tRNA synthetase 2, mitochondrial)
- MCAT (malonyl-CoA-acyl carrier protein transacylase)
- MCCC2 (methylcrotonyl-CoA carboxylase subunit 2)
- MGST1 (microsomal glutathione S-transferase 1)
- MPST (mercaptopyruvate sulfurtransferase)
- MRPL24 (mitochondrial ribosomal protein L24)
- MRPL35 (mitochondrial ribosomal protein L35)
- MRPL37 (mitochondrial ribosomal protein L37)
- MRPL39 (mitochondrial ribosomal protein L39)
- MTFR2 (mitochondrial fission regulator 2)
- MTHFD2L (methylenetetrahydrofolate dehydrogenase (NADP+ dependent) 2 like)
- MTPAP (mitochondrial poly(A) polymerase)
- MTRFR (mitochondrial translation release factor in rescue)
- MUL1 (mitochondrial E3 ubiquitin protein ligase 1)
- NAXE (NAD(P)HX epimerase)
- NDUFAF1 (NADH:ubiquinone oxidoreductase complex assembly factor 1)
- NDUFAF4 (NADH:ubiquinone oxidoreductase complex assembly factor 4)
- NDUFAF5 (NADH:ubiquinone oxidoreductase complex assembly factor 5)
- NLRX1 (NLR family member X1)
- NOL3 (nucleolar protein 3)
- NXNL1 (nucleoredoxin like 1)
- OPA3 (outer mitochondrial membrane lipid metabolism regulator OPA3)
- OXSM (3-oxoacyl-ACP synthase, mitochondrial)
- PCK2 (phosphoenolpyruvate carboxykinase 2, mitochondrial)
- PDF (peptide deformylase, mitochondrial)
- PDP2 (pyruvate dehydrogenase phosphatase catalytic subunit 2)
- PGAM5 (PGAM family member 5, mitochondrial serine/threonine protein phosphatase)
- PHB2 (prohibitin 2)
- PLA2G6 (phospholipase A2 group VI)
- PMAIP1 (phorbol-12-myristate-13-acetate-induced protein 1)
- PPA2 (inorganic pyrophosphatase 2)
- PPM1K (protein phosphatase, Mg2+/Mn2+ dependent 1K)
- PRDX3 (peroxiredoxin 3)
- PRICKLE3 (prickle planar cell polarity protein 3)
- PRODH (proline dehydrogenase 1)
- RAB38 (RAB38, member RAS oncogene family)
- RTN4IP1 (reticulon 4 interacting protein 1)
- SARDH (sarcosine dehydrogenase)
- SARM1 (sterile alpha and TIR motif containing 1)
- SDHAF3 (succinate dehydrogenase complex assembly factor 3)
- SLC25A24 (solute carrier family 25 member 24)
- SLC25A25 (solute carrier family 25 member 25)
- SLC25A32 (solute carrier family 25 member 32)
- SLC25A36 (solute carrier family 25 member 36)
- SLC25A42 (solute carrier family 25 member 42)
- SLC25A43 (solute carrier family 25 member 43)
- SLC27A3 (solute carrier family 27 member 3)
- SQOR (sulfide quinone oxidoreductase)
- SUCLA2 (succinate-CoA ligase ADP-forming subunit beta)
- SUCLG1 (succinate-CoA ligase GDP/ADP-forming subunit alpha)
- TACO1 (translational activator of cytochrome c oxidase I)
- TCAIM (T cell activation inhibitor, mitochondrial)
- TMLHE (trimethyllysine hydroxylase, epsilon)
- TRAK2 (trafficking kinesin protein 2)
- TRMU (tRNA mitochondrial 2-thiouridylase)
- TST (thiosulfate sulfurtransferase)
- WDR81 (WD repeat domain 81)
- XAF1 (XIAP associated factor 1)

Genes annotated directly: located in, IEA (426):
NIT1 SLC25A13 NIPSNAP1 STAR SLC30A9 A0ABI0NP59 MTLN ACSM2B ATPAF1 CISD1 RPUSD4 CLPP USP15 TARDBP SLC25A3 MRPL17 SDHD IMMP1L C1QBP LOC104974345 A0AAF6DLP9 ACADL AQP8 JTB PHYHIP
SUPV3L1 BAK1 KAT8 E1BF33 IFIH1 LRRC10 CHCHD10 SLC25A28 TNRC18 MRPL52 A0A3Q1MAH7 BID STARD7 S1PR4 FEN1 MRPS34 OXCT1 TBC1D15 MTO1 WDR26 TWNK A0ABI0P0L7 ALDH18A1 NDUFAF8 LOC132345003
ASS1 RALBP1 GLYATL3 TIMM44 LOC100335467 KANSL3 NDUFB8 MRPL55 RRM1 BRI3BP AKT1 TFAM TIMM29 EXOG CLIC6 ACSBG2 AK4 PMPCB ERBB4 MTARC1 AARS2 SLC25A30 NOA1A PNPT1 TRAP1
SLC25A23 CHCHD3 BCS1L NOCT DDX21 ECHDC3 PPP1R15A TRUB2 ACADVL MPC2 E1BMY1 HCLS1 A0A3Q1MQG7 LOC132346346 ETFDH MAVS ESR2 FASTKD2 CRYM COASY ASPNAT ABCB10 LDHD HUWE1 A0A3Q1LUN8
TCAP ADCK1 E1B7M3 ACBD3 DEGS1 GPS2 SLC25A12 MCEE DIABLO UNG PRORP COQ5 SLC25A5 MRPL12 COA3 MIEF2 MRPL1 ASAH2 STUB1 CHCHD5 MTFR1 BAG5 PEX11B NAGS PDZD8
CRAT ABCG1 PHKG1 NSUN2 ACOT13 HTD2 BCL2L11 SPG7 A0AAA9TZ22 TFB2M RNASEH1 TIMM9 PDHA1 MRM1 IMMT RIPK1 KIF5B MFN1 ORAI2 MRPL21 ILF3 MTERF3 TIMM10 F1MV39 NR3C1
F1MB80 POLRMT F1MU47 NCOA7 MRPL51 ZFYVE1 SACS POLG UBB G5E6K1 ACSM3 ALKBH1 CRY1 TOMM22 DNAJC11 GFM2 XPNPEP3 GRSF1 ME2 MALSU1 TDRKH UBE3B RAF1 NRDE2 A0AAA9SJ06
GCK MMP3 RAD51C A0A3Q1M403 MRPS30 CCDC51 ALDH5A1 TUSC2 CS CCN6 BCL2L10 MRPL28 GRAMD4 LYRM1 CFAP410 AIFM2 SLC6A13 MLYCD FASTK SPHK2 NADK2 ALKBH7 A0A3Q1ME66 GRPEL1 A0AAA9T4D8
YARS2 COX1 LOC616319 ADCK2 MTERF2 MRM2 PITRM1 LYRM7 URI1 GIMAP8 PIF1 ACSS3 EXD2 PYURF SLC25A10 HIF3A ACSF2 SLC44A1 A0ABI0NU26 UCP2 ABCB7 USP48 DNAJC19 MAP2K1 MRPL38
ARAF UCP3 TEFM COA4 SLC25A4 GLS DNAJA3 GLYATL2 GFM1 MRPL53 MRS2 PRKN TOMM5 LRPPRC A0AAA9TSS4 OGG1 G3N2I6 SLC25A31 BLOC1S2 ACSM5 SULT4A1 NUBPL RNF144B AFG2A PDHA2
TRAK1 CPT1A MYL10 A0ABI0NR98 PANK2 A0AAA9TA81 AIFM3 LRRK2 NOS1 DHODH ABL1 TSPOAP1 LOC112441481 FKBP4 NME6 TRIM39 PLD5 SLC25A26 NDUFS3 UQCRQ WWOX GLOD4 GATD3 COX10 HSD17B8
ERN1 CAMK2A SLC22A4 GDAP1 SLC25A6 ERAL1 ECI2 MAPK3 MRPL57 MPDU1 VDAC3 A0A3Q1LFL6 SLC25A44 TERT HADHA CPOX ACSM4 NEURL4 SCO2 RPUSD3 MRPL23 AKAP10 SMPD5 CLPX CASP2
FAM72A VARS2 YWHAH ENOSF1 SLC39A9 MGME1 STYXL1 SIAH3 MARCHF5 FANCG NNT SLC35F6 CUTA MTX2 CAVIN1 SIRT3 NTHL1 TTC19 TIMMDC1 FIS1 IBA57 DLAT CPS1 HRK SYNE2
MRPL50 MRPL40 SELENOO PDK2 MRPL48 LOC101905399 PRKCE PTCD1 DDIT4 ATG4D RDH13 MTARC2 SIRT1 FARS2 A0AAF6YTE4 PDSS1 TRNT1 CCDC90B CIDEA PLIN3 SACK1A STK11 LYRM9 RSAD1 A0ABI0P6Y4
VWA8 TOMM40 FKBP8 CMC4 PLEKHO1 NFS1 G3MZ04 AFG3L1 NAXD ACSL5 UQCC3 NDFIP2 AURKAIP1 DNAJC15 DMGDH MRPS15 AGTPBP1 SERAC1 ABHD6 MICOS10 MSRB2 FN3K GLRX5 PAM16 COX11
SRC RMND1 MUTYH SGK1 PUS10 PCCA MCU A0A3Q1MR62 MMADHC POLDIP2 SUGCT A0A3Q1LZR6 LOC788745 NRDC IFIT3 ARMC12 SIRT2 A0ABI0NMT7 HEBP2 SLC25A14 VASN CRY2 TIMM8A GSTK1 CIAPIN1
HAT1 SLIRP ATP23 UQCR10 HK2 OXR1 EFEMP1 MCUB DOK7 MIPEP MAP2K2 MTUS1 UCP1 LGALS12 DNAJA1 UQCR11 FASTKD5 RAD51 COX2 CHCHD1 MTERF4 RAB5IF ETNPPL GATB GCDH
LOC132343315

Genes annotated directly: is active in, IEA (13):
- ADCY10 (adenylate cyclase 10)
- CASP9 (caspase 9)
- CNR1 (cannabinoid receptor 1)
- COQ7 (coenzyme Q7, hydroxylase)
- DNLZ (DNL-type zinc finger)
- HIGD2A (HIG1 hypoxia inducible domain family member 2A)
- LIG3 (DNA ligase 3)
- METTL15 (methyltransferase like 15)
- MICU3 (mitochondrial calcium uptake family member 3)
- SELENON (selenoprotein N)
- TIMM50 (translocase of inner mitochondrial membrane 50)
- TRAF3IP3 (TRAF3 interacting protein 3)
- VPS54 (VPS54 subunit of GARP complex)

Genes annotated directly: located in, IEA; ISS (35):
ATG9A BNIP3 SFXN4 DNA2 PFDN2 PET100 LTAP1 MRPL19 FBXO7 AK3 SSBP1 DHRS4 LOC281806 THG1L PRELID1 AASS TICAM1 KLC3 LYRM2 APEX2 ALDH7A1 UQCRC1 SFXN2 DCTPP1 POLG2
PYCARD APEX1 CLIC5 MRPL49 MRPL47 RPS6KB1 SCP2 ATG4B METTL13 MYG1

Genes annotated directly: colocalizes with, IEA (4):
- FOXO3 (forkhead box O3)
- NBR1 (NBR1 autophagy cargo receptor)
- QTRT1 (queuine tRNA-ribosyltransferase catalytic subunit 1)
- VPS35 (VPS35 retromer complex component)

Genes annotated directly: located in, IEA; ISS | is active in, IBA (16):
PTCD2, SHMT2, ISCA2, HSD17B10, ALDH6A1, SDHAF1, GPX4, COA8, ABHD10, ACAT1, FXN, TGM2, TMEM126A, MTHFD1L, CARS2, OTC

Genes annotated directly: located in, IEA | is active in, IBA (12):
- COQ3 (coenzyme Q3, methyltransferase)
- MTHFD2 (methylenetetrahydrofolate dehydrogenase (NADP+ dependent) 2, methenyltetrahydrofolate cyclohydrolase)
- IDE (insulin degrading enzyme)
- QRSL1 (glutaminyl-tRNA amidotransferase subunit QRSL1)
- SLC25A16 (solute carrier family 25 member 16)
- STOML2 (stomatin like 2)
- CARD19 (caspase recruitment domain family member 19)
- LETMD1 (LETM1 domain containing 1)
- HIBCH (3-hydroxyisobutyryl-CoA hydrolase)
- ACADS (acyl-CoA dehydrogenase short chain)
- MTFR1L (mitochondrial fission regulator 1 like)
- SUCLG2 (succinate-CoA ligase GDP-forming subunit beta)

Genes annotated directly: is active in, IEA | located in, IEA (9):
- DGUOK (deoxyguanosine kinase)
- LONP1 (lon peptidase 1, mitochondrial)
- NLN (neurolysin)
- NUDT6 (nudix hydrolase 6)
- OSGEPL1 (O-sialoglycoprotein endopeptidase like 1)
- PDHB (pyruvate dehydrogenase E1 subunit beta)
- TK2 (thymidine kinase 2)
- TRIT1 (tRNA isopentenyltransferase 1)
- VPS13A (vacuolar protein sorting 13 homolog A)

Genes annotated directly: located in, ISS; IEA (74):
MSRA, NSUN3, SPMIP6, ARMC1, MIMS1, HADHB, APOO, UBA1, NDUFS1, DYNLL1, SAMM50, GJA1, ROMO1, CHCHD4, TANGO2, PDE2A, KANSL2, TFB1M, MRPL44, GATM, S100A1, PPP3R2, NENF, DHX30, PRKACA,
RAP1GDS1, PFDN4, MYOC, GLUL, TMEM135, IRF3, UQCC2, ERCC6L2, DHX36, BNIP3L, TIGAR, MRPL46, HSPA5, CYRIB, PPP1CC, PYCR2, TDH, C18H19orf12, SLC30A7, CNP, NOD2, DMAC2, BECN1, MMAB, PYCR1,
BOLA3, CASP4, MRPL43, OCIAD2, CDK1, STX17, DDX1, APOOL, NSUN4, KANK2, HSP90AA1, SIRT4, TMEM8B, PLIN5, NR4A1, ADSS2, CLIC4, CLU, FHIT, NLRP3, COX19, COQ8A, SPATA19, FATE1

Genes annotated directly: located in, ISS (22):
- STXBP1 (syntaxin binding protein 1)
- CLTC (clathrin heavy chain)
- COX7A1 (cytochrome c oxidase subunit 7A1)
- TAT (tyrosine aminotransferase)
- PSEN1 (presenilin 1)
- TUSC3 (tumor suppressor candidate 3)
- HSP90AB1 (heat shock protein 90 alpha family class B member 1)
- BCL2 (BCL2 apoptosis regulator)
- COX5A (cytochrome c oxidase subunit 5A)
- IFI6 (interferon alpha inducible protein 6)
- BAX (BCL2 associated X, apoptosis regulator)
- LOC523756 (solute carrier family 25, member 37)
- NDUFS2 (NADH:ubiquinone oxidoreductase core subunit S2)
- TP53 (tumor protein p53)
- LAP3 (leucine aminopeptidase 3)
- NDUFA11 (NADH:ubiquinone oxidoreductase subunit A11)
- UQCRFS1 (ubiquinol-cytochrome c reductase, Rieske iron-sulfur polypeptide 1)
- NDUFV2 (NADH:ubiquinone oxidoreductase core subunit V2)
- RAB7A (RAB7A, member RAS oncogene family)
- SFXN3 (sideroflexin 3)
- SLC25A11 (solute carrier family 25 member 11)
- TTC5 (tetratricopeptide repeat domain 5)

Further genes annotated to more specific terms (292):
A0A3Q1LGX7, A0A3Q1LRT3, A0A3Q1LWN7, A0A3Q1M132, A0A3Q1M1C3, A0A3Q1M3Y5, A0A3Q1M728, A0A3Q1M7G3, A0A3Q1MFK5, A0A3Q1N2B6, A0AAA9S5Y6, A0AAA9S9L4, A0AAA9SEY3, A0AAA9TR27, A0AAA9TSU6, A0AAF6Z046, A0ABI0NL28, A0ABI0NMN6, A0ABI0NMX6, A0ABI0NSY0, A0ABI0NZB8, ABCG2, ACAD9, ACOT11, ACSL1,
ACSL6, ACSS1, AFG3L2, AGPAT4, AIFM1, ALDH4A1, ALPL, AMBP, ANGEL1, ANGEL2, ANXA6, ARMC10, ATAD1, ATCAY, ATF2, ATP6, ATXN3, BCKDHA, BCKDHB, BCL2A1, BCL2L1, BCL2L2, BDH1, BLOC1S1, CABS1,
CBR4, CCNB1, CCS, CEP89, CHDH, CIBAR1, CISD2, COA7, COQ10A, COQ2, COX15, COX16, COX17, COX4I1, COX4I2, COX5B, COX6A1, COX6A2, COX6C, COX7A2, COX7B2, CYB5D2, CYCS, CYCT, CYP11B1,
CYP24A1, CYP2C87, CYP2E1, CYP2U1, CYTB, DMAC1, DMPK, DUSP18, EFHD1, ETFBKMT, F1MFF5, FABP3, FBXL4, FKBP10, FLAD1, FOXRED1, FUNDC1, FUNDC2, G1K1D0, GLYCTK, GPER1, GRK2, GRPEL2, GSDMD, HIGD1B,
HK1, HK3, HKDC1, HSD3B1, HSPD1, IFI27L2, IKBKE, IMMP2L, IP6K3, ISCU, ISG12(B), KCNK16, KCNK9, KIF28, KMO, LACTB2, LOC100847304, LOC101902290, LOC101903567, LOC101904690, LOC101906178, LOC101906916, LOC107132671, LOC112446636, LOC132343201,
LOC132343845, LOC132343906, LOC132344161, LOC132345077, LOC132346172, LOC507201, LOC509034, LOC533308, LOC615045, LOC615521, LOC786015, LOC787628, LRRC59, MAP1LC3B, MAPKAP1, MCUR1, ME3, METTL17, MFF, MFN2, MGST3, MICOS13, MICU1, MIEF1, MIGA1,
MIGA2, MISO1, MOCS1, MPC1, MPC1L, MRPL41, MT-CO1, MT-ND1, MT-ND5, MTG2, MTOR, MTX1, MTX3, ND1, ND2, ND3, ND4, ND4L, ND5, NDUFAF3, NDUFS7, NDUFS8, NDUFV1, NEU4, NGB,
NRP1, OGDHL, OMA1, OPA1, OXA1L, PARL, PARS2, PDK3, PDSS2, PEMT, PGK1, PGRMC1, PGRMC2, PI4KB, PINK1, PLD6, PLN, PMPCA, PNPLA8, POLQ, PPIF, PPOX, PRELID2, PRELID3A, PRELID3B,
PRIMPOL, PRKCA, PRNP, PTRH2, PYROXD2, QTRT2, RBFA, RCC1L, RHBDD1, RHOT1, RHOT2, RNF185, RNF5, RPS3, SCO1, SDHB, SDHC, SFXN1, SFXN5, SH3GLB1, SLC22A14, SLC22A3, SLC25A21, SLC25A22, SLC25A27,
SLC25A34, SLC25A35, SLC25A46, SLC25A47, SLC29A3, SLC30A2, SLC44A2, SLC6A6, SLC8A3, SLC8B1, SLC9B2, SLMAP, SMDT1, SMIM20, SNN, SORD, SOX10, SPIRE1, STARD13, STING1, STMP1, SYNJ2BP, TAFAZZIN, TIMCC, TIMM10B,
TIMM13, TIMM17A, TIMM17B, TIMM21, TIMM22, TIMM23, TIMM8B, TMCO1, TMEM11, TMEM14A, TMEM14C, TMEM160, TMEM177, TMEM242, TMEM70, TMX1, TMX2, TOMM20, TOMM20L, TOMM40L, TOMM6, TOMM7, TOMM70, TOP3A, TRABD,
TRMT5, TSPO, UBC, UBIAD1, UFL1, UQCC1, UQCC4, UQCC5, UQCRB, UQCRH, VAT1, VRK2, XRCC3, YME1L1, YWHAG, ZDHHC8, ZNFX1
